Organism: Caenorhabditis elegans
Source: WormBase phenotype annotations

Genes whose perturbation gives this phenotype (2):
- age-1 (Phosphatidylinositol 3-kinase age-1): (RNAi) WBPaper00035154
- cup-5 (Polycystin cation channel PKD1/PKD2 domain-containing protein): (allele) WBPaper00004883

Phenotype: coelomocyte uptake increased
Animals exhibit intensified accumulation of fluids or fluorescent markers etc. within their coelomocytes compared to control animals.
Identifier: WBPhenotype:0001753
Parent terms: is a coelomocyte physiology variant
